Organism: Homo sapiens
Source: Gene Ontology annotations
Aspect: biological process
Evidence codes: IBA biological aspect of ancestor

Genes annotated directly (3):
- AMOTL2 (angiomotin like 2): involved in, IBA
- AMOT (angiomotin): involved in, IBA
- AMOTL1 (angiomotin like 1): involved in, IBA

GO term: establishment of cell polarity involved in ameboidal cell migration
The specification and formation of anisotropic intracellular organization that contributes to the self-propelled directed movement of an ameboid cell.
Identifier: GO:0003365
Parent terms: is a establishment of cell polarity; part of ameboidal-type cell migration
